negative regulation of B cell proliferation (GO:0030889)
Homo sapiens, miEAA, GO Annotations indirect mature

microRNAs (219):
hsa-let-7a-5p, hsa-let-7b-5p, hsa-let-7c-5p, hsa-let-7d-5p, hsa-let-7e-5p, hsa-let-7f-5p, hsa-let-7g-5p, hsa-let-7i-5p, hsa-miR-100-5p, hsa-miR-101-3p, hsa-miR-101-5p, hsa-miR-106a-5p, hsa-miR-106b-5p, hsa-miR-10b-3p, hsa-miR-122-5p, hsa-miR-124-3p, hsa-miR-1247-3p, hsa-miR-1277-5p, hsa-miR-1279, hsa-miR-128-3p, hsa-miR-1304-3p, hsa-miR-1305, hsa-miR-1306-5p, hsa-miR-130b-3p, hsa-miR-143-5p,
hsa-miR-1468-3p, hsa-miR-148b-3p, hsa-miR-155-5p, hsa-miR-17-5p, hsa-miR-181a-2-3p, hsa-miR-181a-5p, hsa-miR-181b-5p, hsa-miR-181c-5p, hsa-miR-181d-5p, hsa-miR-1827, hsa-miR-186-3p, hsa-miR-187-5p, hsa-miR-18a-3p, hsa-miR-18a-5p, hsa-miR-18b-5p, hsa-miR-190a-3p, hsa-miR-1910-3p, hsa-miR-193b-3p, hsa-miR-194-5p, hsa-miR-19a-3p, hsa-miR-19b-3p, hsa-miR-203a-3p, hsa-miR-205-5p, hsa-miR-20a-3p, hsa-miR-20a-5p,
hsa-miR-20b-5p, hsa-miR-217-5p, hsa-miR-218-5p, hsa-miR-219b-3p, hsa-miR-221-3p, hsa-miR-222-3p, hsa-miR-223-3p, hsa-miR-24-3p, hsa-miR-2467-3p, hsa-miR-26a-5p, hsa-miR-26b-5p, hsa-miR-302f, hsa-miR-3065-5p, hsa-miR-30a-5p, hsa-miR-30b-5p, hsa-miR-30c-5p, hsa-miR-30d-5p, hsa-miR-30e-5p, hsa-miR-3116, hsa-miR-3122, hsa-miR-3133, hsa-miR-3135b, hsa-miR-3136-3p, hsa-miR-3144-3p, hsa-miR-3148,
hsa-miR-3191-5p, hsa-miR-3192-5p, hsa-miR-32-3p, hsa-miR-329-3p, hsa-miR-34a-5p, hsa-miR-3529-3p, hsa-miR-3606-3p, hsa-miR-3609, hsa-miR-3612, hsa-miR-362-3p, hsa-miR-3652, hsa-miR-3688-3p, hsa-miR-3689d, hsa-miR-369-3p, hsa-miR-374a-5p, hsa-miR-374b-5p, hsa-miR-376c-3p, hsa-miR-377-3p, hsa-miR-377-5p, hsa-miR-378a-5p, hsa-miR-3913-5p, hsa-miR-3924, hsa-miR-3929, hsa-miR-410-3p, hsa-miR-421,
hsa-miR-423-5p, hsa-miR-4262, hsa-miR-4278, hsa-miR-4284, hsa-miR-432-5p, hsa-miR-4330, hsa-miR-4422, hsa-miR-4430, hsa-miR-4434, hsa-miR-4438, hsa-miR-4454, hsa-miR-4458, hsa-miR-4478, hsa-miR-4500, hsa-miR-450a-1-3p, hsa-miR-4516, hsa-miR-4531, hsa-miR-4537, hsa-miR-4635, hsa-miR-4639-3p, hsa-miR-4643, hsa-miR-4649-3p, hsa-miR-466, hsa-miR-4668-5p, hsa-miR-4694-3p,
hsa-miR-4695-5p, hsa-miR-4698, hsa-miR-4716-3p, hsa-miR-4722-5p, hsa-miR-4729, hsa-miR-4731-3p, hsa-miR-4735-3p, hsa-miR-4747-3p, hsa-miR-4768-3p, hsa-miR-4772-3p, hsa-miR-4789-3p, hsa-miR-4796-3p, hsa-miR-4801, hsa-miR-485-5p, hsa-miR-5007-3p, hsa-miR-5011-5p, hsa-miR-503-3p, hsa-miR-504-3p, hsa-miR-513a-3p, hsa-miR-513c-3p, hsa-miR-519a-3p, hsa-miR-519b-3p, hsa-miR-519c-3p, hsa-miR-519d-3p, hsa-miR-526b-3p,
hsa-miR-543, hsa-miR-548ac, hsa-miR-548ah-5p, hsa-miR-548bb-3p, hsa-miR-548c-3p, hsa-miR-548d-3p, hsa-miR-548e-5p, hsa-miR-548h-3p, hsa-miR-548v, hsa-miR-548z, hsa-miR-550b-3p, hsa-miR-5579-5p, hsa-miR-5580-3p, hsa-miR-5583-3p, hsa-miR-564, hsa-miR-5689, hsa-miR-5692b, hsa-miR-5692c, hsa-miR-5693, hsa-miR-5698, hsa-miR-5703, hsa-miR-572, hsa-miR-584-5p, hsa-miR-605-3p, hsa-miR-6086,
hsa-miR-6134, hsa-miR-625-5p, hsa-miR-627-3p, hsa-miR-628-5p, hsa-miR-6499-3p, hsa-miR-650, hsa-miR-6504-3p, hsa-miR-6509-3p, hsa-miR-6511a-5p, hsa-miR-6513-5p, hsa-miR-661, hsa-miR-665, hsa-miR-6732-5p, hsa-miR-6742-3p, hsa-miR-6746-5p, hsa-miR-6759-3p, hsa-miR-6771-5p, hsa-miR-6794-3p, hsa-miR-6794-5p, hsa-miR-6799-5p, hsa-miR-6805-5p, hsa-miR-6807-3p, hsa-miR-6808-5p, hsa-miR-6840-3p, hsa-miR-6851-5p,
hsa-miR-6880-5p, hsa-miR-6884-5p, hsa-miR-6890-3p, hsa-miR-6893-5p, hsa-miR-7151-3p, hsa-miR-7155-3p, hsa-miR-7160-5p, hsa-miR-7847-3p, hsa-miR-8057, hsa-miR-8070, hsa-miR-8076, hsa-miR-8485, hsa-miR-877-3p, hsa-miR-877-5p, hsa-miR-891a-3p, hsa-miR-92a-3p, hsa-miR-93-5p, hsa-miR-940, hsa-miR-98-5p
